# complement-mediated synapse pruning

Organism: Sus scrofa
Source: Gene Ontology annotations
Aspect: biological process
Evidence codes: IEA electronic annotation

Synaptic pruning mediated by complement system signaling.

Genes annotated directly (3):
- C1QA (complement C1q A chain): involved in, IEA
- C3 (complement C3): involved in, IEA
- TREM2 (triggering receptor expressed on myeloid cells 2): involved in, IEA

Identifier: GO:0150062
Synonyms: complement-dependent synapse pruning
Parent terms: is a synapse pruning
